outer CP in ventromedial extrastriate cortex
Homo sapiens, Harmonizome dataset Allen Brain Atlas Prenatal Human Brain Tissue Gene Expression Profiles

Set type: tissue
Association: gene-tissue associations by differential expression of gene across tissues
Measurement: gene expression by microarray

High expression (1451):
MC3R XRN2 MSTO1 RSL1D1 PRSS47P LOC148413 DDX21 SAV1 NSUN4 ZNF749 OR8G2P RUNX1T1 ING2 SBNO1 RPL34-DT TEC DPY19L3 KLHL32 EDC4 ZNF581 MN1 TSPAN14 RPUSD4 MRPL45 PTP4A1
LOC100133920 COQ3 PTDSS1 VTA1 KMT2C INTS11 PAK5 EIF4B VIPAS39 POLR1E CCT3 PWP1 LETMD1 UTP6 MRPL44 NPR2 TXLNA MTHFD1L NCOA5 SSBP2 ATIC PRRC1 UTP14A POP1 GART
QTRT1 SERBP1 ADCY3 MUC12 CSNK1A1P1 DDX5 OR2AG2 POLR1B GRTP1 MARK3 HIGD1C USP19 CEP170P1 ANAPC7 GP6 NCAM1-AS1 ACSS2 LOC100129321 LOC728739 ASAH1 NPEPPS PICALM SNIP1 LIMCH1 DACT1
KLF10 KCNG4 EML1 KLF7 FRMD3 KDM5C PCDHB14 NOB1 SEPTIN4 AP2A1 NTMT2 ZNF33B DBR1 MED13L GPATCH3 SAP130 EIF4A1 OR5A2 PRM1 OR8K5 SERPINE2 PAK4 WDR47 L2HGDH PTPN2
TAF6L CSNK1A1 TMEM177 LINC00999 GMPPA GRK2 CSNK1A1L IPO7 USP48 TTC4 AZU1 XPR1 COX15 WDR33 ZNF333 EEFSEC SLC39A6 HSP90AB1 NSUN2 ANKRD37 POU3F1 RBP3 AKR1A1 EIF4A1P4 CACTIN
TMPRSS11E TCP1 NAT9 CYRIA CAPRIN1 MCOLN1 FEZ1 TFIP11 POLR3E IGBP1 TRAFD1 MTMR6 FAM131B ELP1 SLK MICU1 C12orf43 POLR3F RBMXL1 MMS19 CLVS1 RPL15 KHDC4 KPLCE PSMD13
CRIPAK LOC100130331 FBXL4 SERPINE3 RAF1 XPO5 PWP2 NOL11 COPS3 EIF5A FDXACB1 CTTNBP2NL MEAK7 GNPNAT1 PAOX OR1G1 TOMM20 ANKRD27 ZNHIT2 DYNC1I2P1 FOXG1 PTCH2 QARS KIAA1586 KAT8
EDC3 TTF1 BRF2 PRRC2B ZNF277 CDK19 SLC6A18 DNAJC18 DDX19B SEC24C CTCF WDR87 KCNK12 ADGRG3 NCOA4 IER5 ACTG1P4 LEUTX TMEM234 C9orf40 GSPT1 WRAP53 SC5D CCNG1 ATF4
TAX1BP3 TNNT3 SSX2B SBF2 GNAI1 DCTN2 CAP1 WDSUB1 SMG8 UBR4 CLIP4 RHOU SETMAR SYS1 AFF2 RAB23 TMEM38B ARMC1 PGD CHST15 BRD4 STX6 THUMPD1 OTOA EXD2
GMEB1 TEX264 RIOK1 MEN1 EP300 SLBP LOC148709 ZKSCAN4 ZBTB8A CLNK PPP4R1L MRPS27 SSBP3 PCDHB10 PRMT3 FDFT1 GTF2E2 OR4X2 DAP3 C9orf78 MFN2 MED13 KDM4B HERC1 DMAC1
POLL TINF2 KLHL18 E4F1 SCYL2 TRAP1 EPB41L3 HEBP2 TTC9C PDXDC1 OR51T1 WFDC21P ABHD16B MEGF9 WASH2P COG5 TMEM43 GTF2B NOP2 NNT ABCF2 RNF24 FLJ40712 PRG3 MYO9A
SUPT20H RBL2 TAS2R14 CUL7 HARS2 ZNF32 ZNF324B HCN3 UPF2 ETV3 API5 KLHL9 AFAP1 JMJD4 NPC1 JAKMIP1 RAB7A NDEL1 CSKMT PTPA WHR1 HYLS1 PFKM NRBF2 TSC22D1
AP5B1 KLHL26 SLC38A7 TOMM34 TWF2 B4GALT3 PCDHB11 FGF16 SLC35E2B ZNF791 FBXO6 TRIQK AP4M1 TMEM185B MTFR1 STXBP1 ZFAND5 AGAP2-AS1 DDX3Y ZNF230 METTL3 UTP18 AFF3 TAF5L ARIH2OS
BTBD2 ATP5F1A VPS11 GRWD1 ADPRS LEO1 ZDHHC5 TSPYL1 ZNF558 UXS1 UBAC2 SRGAP1 TMTC1 DOK3 PAPSS1 IARS1 MCPH1 GABPB1-IT1 FARSB LRWD1 MYCN OR2V2 RAE1 LOC100132261 G2E3
C8orf82 PIGU KHDRBS2 SNUPN APBB3 CPOX KTI12 CIART KMT5B KHK DDX56 PRKAB1 KREMEN1 ZNF418 CNOT8 NELL2 UBTF HCFC1 SERPINA10 TMEM161A SLC71A1 EIF2B2 THAP1 OXA1L RAC1
LOC100287704 CAPN13 NEIL1 PRR3 ARPC5 BPIFB2 GDF9 GLRA2 RASL10A SPSB3 FTSJ1 SLC6A15 MAD2L1BP WDR48 MACO1 ATRN MAP3K12 RRN3 KLF8 FAM177B ARRB1 CYTH2 PTGES PDCD1 SEH1L
REP15 MRPS30 TIGAR INO80B KCNK2 OPN1LW MORC2-AS1 SHTN1 PRDM4 PRKG2 MTMR1 POLR2B GATAD2B EEF1A2 RBM18 UBOX5 ZNF721 SLC52A2 CHMP3 ZNF663P CTU1 WDR46 TMED3 OR2L8 LOC729603
NUP88 EIF2B4 DHPS SLC4A1AP MFHAS1 EIF3L ALG9 NCOA6 JAG2 SRFBP1 GPR179 NUB1 LINC00294 TCP1P3 ZNF142 PTGR2 CNPPD1 CACNG7 KARS1 TRIM32 SUN2 EIF4A2 IWS1 NTRK3 DCAF1
SNAPC3 SARS1 TSG101 PDCD2L ERCC3 VMA22 UBA2 DYNC1LI1 FNIP1 STRIP1 ESS2 NSUN3 PCDHB4 CTAGE15 TSPAN18 ZNF667 RC3H2 NUP50 MPI LOC284242 POLR1D METAP1 BCAP29 PCDHB13 YIPF4
GBF1 NOA1 RLIM SRP54 CAMK4 HNRNPH1 PEX16 STX5 RUVBL1 PRPF40B MIA3 ARMC6 CAMKV ARSJ RPL7L1 ARFRP1 WDR74 GORASP2 PTP4A2 ZNF564 ZNF569 RNF5 VCPKMT ATP4B STARD5
CUL2 MYO5B JMJD7 FKBP4 HERC3 UIMC1 SNAP47 TERF2 GMPR2 KLC4 VMP1 EIF3B FBXO21 TRA2A MAP3K7 COQ6 PSMD10 TMEM81 TBP ASB8 JAGN1 LOC100287049 NCOR1 ERICH1 ALG12
PITPNB UBE2G1 EIF2S2 TRIM28 ERGIC3 HIVEP2 DHX9 ARMCX1 EIF4BP3 AP1M1 MAGIX TGFBRAP1 TXNL1 NEU1 RALY TTC5 CCT4 TRAPPC11 NUP42 VPS33A C1QBP UBA3 GMIP NEO1 IDH1
SPAST ITCH GPRASP3 ANKLE2 MIR4453HG CCDC166 TMEM50A PSMD2 CHCHD4 GNAI3 PSMC1P9 MORF4L2 PLEKHM1 RTF1 TEX10 TCERG1 ZDHHC6 NRAS ANKH PFAS FPGS LPAR2 DCAF6 MRPS23 SELENOS
LMBR1L PNO1 ECHDC3 BRK1 DOHH EIF4A1P6 AMACR ACTBL2 IMPDH2 TIGD2 MAML3 EEF2 KCNJ15 OR52W1 CENPBD1P RABEP2 NUTM2F COQ4 PBDC1 PPID RNF34 DYNC1I2 STX18 LTN1 BACH2
NEURL4 INO80 GAA TTC36 GTPBP4 HARBI1 TRUB2 PPA1 SCNN1B GDI2 LOC442572 IYD CHST10 ZFTRAF1 CSPP1 DBP B4GALT7 IPO5P1 EIF3LP3 ARF6 PTGES3 PPAN-P2RY11 KRTAP10-8 TKT TADA2B
SEMA3A IL15RA USP10 IQCJ DNAJC28 PSMD9 ZBTB18 ARID1B ASMTL-AS1 SLC41A3 TP53RK IST1 ZNF829 CXADRP3 FUBP1 PREP NTAQ1 ZPR1 MPP3 BCL11A GTPBP2 DDOST CSN1S1 SAFB2 CCNC
CEP170 ARFGAP3 SH2D2A TUBB4A SIAH1 JPH2 CSGALNACT2 PEX3 CDK5RAP2 VLDLR ACVR1 GOLM2 LY6G5C KIAA0513 TMEM135 TRAPPC8 PRPF4 VCX3A NHEJ1 MIOS AP1AR SAC3D1 SDF2 VEZT FAM174B
MTFP1 PJA2 TNPO3 INTS5 CCDC171 INHBE CTU2 TXK PCMT1 PANX3 KRTCAP3 HSPA8 GDI1 STX12 LINC00265 SOX12 TKFC DDX24 GPAM TSPO THG1L GNPAT CEL EPHB1 MB21D2
PPME1 ANKRD34A YJU2B GPR161 MAGEE2 AGAP3 PSME4 MTX1 MRGBP ACTG1 RANBP6 PGLS TIAM2 RPL4 CETN1 MOGAT3 ZSWIM6 CHSY3 INTS12 FSD1L PDCD6IP PCIF1 RBM48 ZXDC ALMS1P1
TRPC4AP EIF2S3 HNRNPKP3 UBE2Q2 ATP5F1B EBAG9 POTEKP TOMM70 SMNDC1 IGFBP2 SLC35A5 C9orf85 SREBF2 CARS1 GFRA2 NKAIN1 CORO1B NIPA1 SUGP2 MAN1B1 GNA13 HIF1A GPR85 KDM4A LOC100418883
MRPL38 SMPDL3A UBE2G2 SLC12A9 HEATR3 LOC100287728 PCDHB7 ECD LYRM1 DHX15 C17orf100 SLC1A1 EXOSC1 PPP2R1A CDC123 AHCY ACTR5 FRMD4B UCHL5 PUM3 LOC100127886 LINC01554 DPH5 PDZD8 MTDH
RMND5A NOMO2 TXNIP POLR3C SRR MED27 PDIK1L NXPE3 PACC1 SENP8 FRMD5 KLF6 UCK2 ABCC1 LONRF1 OR7E91P GTF2H4 CARMIL3 ERP29 GPR35 YDJC FHL3 PARD6G OR1N1 EI24
PSPC1 JMJD1C PCDHGA7 SHANK2 KRTAP11-1 ENDOG EFTUD2 FAABTP OSBPL10 DIMT1 PRPSAP2 EGLN1 PCSK7 FHIP1B LPL ZNF175 SIRAL1 SLC35G4 PLPP6 CNOT10 NDUFS2 UBE2V2 PSMC5 CLK3 RBMX2
VPS33B RNF103 CLPTM1L BAG5 HEATR1 EEF1G TRMT61B TRNAU1AP GDAP2 GPAA1 TRAPPC3 CEP250 ANO10 PCGF1 ARID4A TCEANC MRPL16 CRYZL1 SETDB1 CIC SOWAHB NAP1L4 PPFIA2 ZNF586 PRKACB
TMEM105 HEATR5B BMX DHRS13 ADD2 NXNL2 SSX2IP SKP1 TNPO2 PLEKHG2 XRCC5 UGCG RHOT1 ATG13 MEGF6 DIS3 LINC01556 LOC391334 GEMIN8 KLF17P1 MLXIP KLHL8 ZNF197 ANKMY2 NR2C2AP
ZNF462 MSMO1 AACS SLC7A6 UBE2QL1 SLC46A2 GPR150 DAPK3 CBLB TEKT2 TRIM16L PLCL2 MAPK8 BZW1 LRRC3 COPS7B WDR70 RPUSD2 ZNF383 TTLL2 OR10H1 USP13 ZFP64 KPNA5 MAPK11
ST7 KIF3C MRPS18A PGBD1 ERI2 EXOC2 IBTK NARS2 PPP6R2 KAT5 PPP2R2A TECTB GMPPB EIF3D NRDE2 AMELY PEX12 ZCCHC8 ZNF514 PRM2 MTHFD2 MYO5BP2 ACP2 TOPBP1 RIMKLB
DEDD SLC12A6 NLRP2 SDHAP1 LOC646517 YARS2 PCID2 LY6G6C ESD KDM6B SGPP1 AIRIM ZMYND8 C6orf89 USP4 PGK2 RBM6 APEX1 ZNF137P DLG2 PIWIL2 DOK5 LSG1 LIAS HNRNPAB
CRCP KDM5B FEM1A RALB ARHGEF3 GPN1 BMI1 EPHA6 TRAPPC4 ACVR1B NARS1 ENOPH1 KCTD19 TDRD3 GTF2IRD1 ZNF77 STARD3 ZFP1 SNHG12 ZNF181 ADGRF3 NAT10 ACTR3BP2 TRMT1 TMEM150C
RTL10 CRSP8P SIX5 ZNF485 ZNF821 TSPAN13 BLTP2 CAND2 RMND5B PPY2P TNRC18 PEX5 LOC401777 EXOC3 DEDD2 CXCR1 SMPD5 WDR82 RUVBL2 TALDO1 HID1 YIPF3 HECTD4 HDHD5 BCS1L
LOC729317 DHX30 RNF113A MGAT1 HIGD2B GFPT1 TMEM69 ERI3 LTAP1 RNF182 DCAF4 FOXN1 PRKCSH OSBPL8 XPO6 MPHOSPH10 CFL1 OR8D2 RPL5 CELA3A PMPCA PDCD2 NUP58 TUBAL3 CFAP57
PABPC3 ADSS2 KRTAP10-1 SLC33A1 METTL13 LOC644794 RBM45 FLJ23867 HHIPL2 MOSPD1 USP5 B4GALNT1 UBL4A INPP5E LOC100288570 DUX4L3 STMN1 TEDC1 BRPF1 CCT7 CCDC93 SRRM4 CBX4 NIPSNAP1 TOP6BL
LINC00896 ALG10B LOC100287590 CHFR C7orf25 VARS1 NT5C2 VPS53 ATG101 TADA2A DLG4 PIAS4 EPRS1 HMGCLL1 CATSPERQ TOLLIP ZBTB14 ALS2 CDK5RAP1 SLC25A17 SLC35A3 FFAR3 MIR17HG GRAMD1A ST3GAL4
GFOD1 SERPINE1 POLD2 RUSC1 ACTR3 PSMG4 TRIM23 NELFB ZNF808 MOCS2 LMAN2L SNAI2 ADPRM THRB KBTBD11 UTP25 GAS6 CLK2 BCL7B ACTN3 ATP1A4 ZNF814 STIM2 ACTR10 KPNA3
LOC642661 LACTB BRS3 BCL2 GABRB3 ID2 CD2BP2 USP25 OVCA2 AXIN1 DNAJC7 SLC35H1 ZBED8L NAPRT CRK EIF2B1 NAB2 NR1D1 ZDHHC9 MTMR3 PGBD4 TTLL1 BRD1 RAVER2 PHF14
ATP6V1E1 KBTBD7 FBXO22 SH3GL1 C6orf15 ALAS1 SLC16A7 FNTA CTNNBL1 PBRM1 GNS PQBP1 SUMO1P1 PRMT1 MFSD6 FCRL1 PSMA5 EPHA3 TNK1 PDK1 SPTBN2 CALML6 AKAP4 CRHR2 BPTF
ACAP3 KLHL20 LOC646976 LRRC7 IMMT TDRKH TMCO6 EEF1A1 WBP11P1 EWSR1 TMEM203 LOC100294033 AP4B1 NONO HSPC081 YRDC BRD9 BHLHE23 MFN1 SUMO2 FOXP1 FAM171A2 EIF3E UVSSA GBGT1
KHDRBS1 HNRNPA2B1 TSLIG2 ANAPC5 ZNF781 TRIR LSS TUBA1A CNNM4 MRPL10 PCGF3 LINC00652 ALKBH4 POGK ITSN1 ZNF23 FNTB CLP1 LINC01560 GGH STRADA BACC1 CHMP7 VHL KDM1A
DALRD3 HNRNPH2 LOC100288929 TUBGCP2 MTPAP TOR1A SLED1 CELSR3 RHOBTB2 OTUD4 MED21 ABHD2 RAB1A CYBC1 ACD ASAP1 USP27X MAGI2 FAM20C POGZ PAX1 OR9G4 ZDHHC19 SEC23B RBFA
IGF2R FAAH GPRIN3 GRHL2 CXXC1 OR5D14 PNKP FH GPR21 GPS1 PPP1R15B TSPYL6 DDHD1 BANF1 ZNF711 APRG1 MZT2B C4orf50 MC5R TLX1 ZDHHC13 EXOSC5 SWT1 PTCD2 FERMT2
FAM218A TAGLN3 PPFIBP1 RPP40 LOC100128361 SFXN1 ZNF18 FLJ42393 DIXDC1 PNMA1 LOC649305 SLC75A1 AUP1 TCP11L1 TMEM60 EIF2B5 HSD17B3 SCAND1 CEBPE CXorf38 SHQ1 AHCTF1 LOC339352 RANBP9 HSD17B7P2
GET3 LOC100131360 ZNF830 LATS1 ANKRD44 MLX NOP56P2 TAS2R1 IMP3 SYMPK NAGK ZNF263 OR7G3 PPP4R3B SEPTIN5 WDR13 OR8U1 RSKR GLOD4 TBC1D30 NFIX KDM4D CRBN NCOA1 SCP2
RYK PPP2CA REXO4 CCDC136 IGSF8 OR51I2 OR2Z1 ITPA PIP5K1A YY1P2 ATF1 TSKU EIF4A3 UBN1 ERAL1 ZUP1 MRPL3 PXMP4 SEPHS2 PPP1R15A INKA1 TIGD7 ZNF776 C1orf216 TMEM80
SMARCB1 CSRNP2 TPM3P9 GPR139 MED16 ZFP62 YIPF5 ASB10 INHBA KCNB2 PARD6A ETFBKMT COLGALT1 ACAD8 TAB1 RAB29 MAF1 FTSJ3 CCDC82 ZNF766 NFRKB PAN2 REV1 BOD1L2 MTOR
PKLR ST3GAL1 C4orf36 LRCH1 KCNT1 PCYOX1 PCNX1 ASZ1 BAGE4 ATP6V1B2 DOP1B GPHRB ZNF786 DKKL1 AKT1 ZMYM3 CLK1 SERINC3 ZFP82 FASTKD1 SEC24D NPM3 TMEM94 KMT2B SMAD4
RSF1 MLF2 CCDC28B TREML2 ACOX1 LINC00242 PRMT2 GPR156 DUOXA1 SCAMP1 TXNDC15 SARAF ARL10 ACTL6B SAMTOR ACTR1A INO80D UBE2Q1 WDR3 TMLHE AHSA1 COG3 HUWE1 RHOQP3 ARSK
MED22 PRUNE1 AHNAK2 GPR19 CAV1 ODF1 LOC100130987 OR3A2 SLC30A1 FLRT2 OSTN PPP1R10 HHIPL1 IDH3B MBD1 PIP4K2B PTPRK TUFM FAM32A RBM4 GATB RNF38 EIF2AK4 QDPR MARCKSL1
C1QTNF8 ARPP21 RCC1 SH3BP2 DDX23 ADGRG6 GPATCH1 SCYL1 SQLE PCDHB15 LINC00667 SENP1 RNF19B GALE RPUSD3 KRTAP3-3 INO80E BZW2 ZNF407-AS1 YY1 HS6ST1 TMED9 TUBB ILF3 SPANXN2
EIF2A

Low expression (172):
WLS, SYNM, COQ5, TCEA3, ZNF469, TMEM51, PDE11A, DERA, KIF6, LOXL1, PABPC4L, JDP2, SYCE1L, ADGRA1, OGFRL1, NDUFAF8, HTR2A, BTN3A2, IFIT2, DDAH1, LAMB3, LOC150519, PCBD1, PRXL2C, CYP4V2,
BMP6, NQO1, UNC119B, DLGAP5, SYT17, TRPS1, IFI44, GCAT, RILP, LSM3, IFI6, SERTAD4-AS1, AR, RGMA, CLCN5, GPX8, PDZRN3, ITGA8, MEIS3P1, HSPA2, MOCS1, L3HYPDH, PLP1, PIR, S100A6,
PALLD, HLA-K, IGDCC4, HAPLN1, RAMP1, RANGRF, FIGNL2, PMP2, DNMBP, MGST2, PSMB10, PCDH20, HRH1, FKBP9, TSPAN33, MPDZ, PON2, MBOAT1, MAOB, PHYH, STIM1, NKAIN4, PSME2, CMTM1, SLC60A2,
RELL1, FYCO1, CRYL1, S1PR1, MTARC2, GYG1, LRIG3, SLC18B1, SMAD1, ALDH7A1, DHRS3, VAV3, PYGL, TIMP3, CD109, ZBTB20, PGCKA1, RGS4, FAM167A, MT1M, MFRP, SLC16A10, L3MBTL1, BTN3A3, E2F3,
THEM4, TMEM117, TBC1D22B, GGACT, STK26, PAQR8, TP53TG1, NR2C1, ADHFE1, PPIC, NHLRC3, SLC9A9, LHFPL2, HMCN1, S100A13, C6orf52, BCAN, NR3C2, SLCO1C1, EFHD2, DUT, TUSC2, MAEL, ETS2, LAMP5,
IFI27L1, KCTD8, BAMBI, G0S2, RFTN1, KANSL1-AS1, BDH2, FAXDC2, ULK4P3, CYP20A1, SUCLG2, ME1, CEBPD, ROM1, SCRG1, ITPRIPL2, DZIP1, TTC38, LINC-PINT, PHGDH, CHEK2, HLA-G, INPPL1, BCHE, MT1E,
ATG10, SPAG5, PARD3B, EEIG1, GDPD2, MIR99AHG, FOXO1, TTR, NMB, PPP1R3C, PRMT2IP, HEXB, EDNRB, SMAGP, NMI, PXDC1, ATP23, ANXA1, IGSF22, KIF15, IL17D, DENND2B
